# queuosine absent from tRNA

Organism: Schizosaccharomyces pombe
Source: PomBase single-locus phenotype annotations

A phenotype in which one or more transfer RNA (tRNA) molecules contains no queuosine residues.

Genes whose perturbation gives this phenotype (2):
- qng1 (protein qng1): qng1delta (deletion, gel electrophoresis) PMID:35940128
- SPOM_SPCC320.08 (transporter): qtp1delta (deletion, transcript expression level) PMID:40526720

Identifier: FYPO:0003480
Parent terms: is a decreased queuosine level in tRNA
